Organism: Homo sapiens
Source: TFLink, small- and large-scale evidence

Targets (2):
ANKRD1, CDK6

Transcription factor: SMAD6 (SMAD family member 6)
